Organism: Homo sapiens
Source: Enrichr library Virus-Host PPI P-HIPSTer 2020
Set type: human proteins that interact, or are predicted to interact, with a virus or viral protein
Resource: http://phipster.org/

Genes (20):
- BAG3 (BAG cochaperone 3)
- BRCA1 (BRCA1 DNA repair associated)
- CAND1 (cullin associated and neddylation dissociated 1)
- CDK2 (cyclin dependent kinase 2)
- CUL1 (cullin 1)
- CUL3 (cullin 3)
- ESR1 (estrogen receptor 1)
- GRB2 (growth factor receptor bound protein 2)
- KISS1R (KISS1 receptor)
- PDCD6IP (programmed cell death 6 interacting protein)
- SCAF4 (SR-related CTD associated factor 4)
- SCAF8 (SR-related CTD associated factor 8)
- SGTA (small glutamine rich tetratricopeptide repeat co-chaperone alpha)
- SKP1 (S-phase kinase associated protein 1)
- SUMO2 (small ubiquitin like modifier 2)
- TP53 (tumor protein p53)
- UBC (ubiquitin C)
- VCAM1 (vascular cell adhesion molecule 1)
- YWHAG (tyrosine 3-monooxygenase/tryptophan 5-monooxygenase activation protein gamma)
- YWHAZ (tyrosine 3-monooxygenase/tryptophan 5-monooxygenase activation protein zeta)

Set: Cosavirus A 3D
